PMC12464728-HSR2-8-e71283-s008.pdf-381-GSX1_GSX1
Homo sapiens, Harmonizome dataset Rummagene Transcription Factor Associations 2026

Study: PMC12464728
Set type: transcription factor
Association: gene-transcription factor associations from automated text-mining of biomedical literature
Measurement: association by text-mining

Genes (46):
- TCF23 (transcription factor 23)
- KAT7 (lysine acetyltransferase 7)
- ZNF479 (zinc finger protein 479)
- ESX1 (ESX homeobox 1)
- ATF6B (activating transcription factor 6 beta)
- EMX1 (empty spiracles homeobox 1)
- FOXL1 (forkhead box L1)
- PEG3 (paternally expressed 3)
- ZNF428 (zinc finger protein 428)
- ZNF655 (zinc finger protein 655)
- POU5F2 (POU domain class 5, transcription factor 2)
- EBF4 (EBF transcription factor 4)
- ZNF816 (zinc finger protein 816)
- ZNF300 (zinc finger protein 300)
- OSR1 (odd-skipped related transcription factor 1)
- ZSCAN5A (zinc finger and SCAN domain containing 5A)
- ZNF525 (zinc finger protein 525)
- HES6 (hes family bHLH transcription factor 6)
- ZNF587 (zinc finger protein 587)
- FIGLA (folliculogenesis specific bHLH transcription factor)
- SOX8 (SRY-box transcription factor 8)
- NFIB (nuclear factor I B)
- SAFB2 (scaffold attachment factor B2)
- ZBTB24 (zinc finger and BTB domain containing 24)
- ZNF614 (zinc finger protein 614)
- ZNF682 (zinc finger protein 682)
- MEOX2 (mesenchyme homeobox 2)
- ZNF69 (zinc finger protein 69)
- ZFP2 (ZFP2 zinc finger protein)
- ZNF33A (zinc finger protein 33A)
- ZSCAN32 (zinc finger and SCAN domain containing 32)
- ZNF575 (zinc finger protein 575)
- ZNF544 (zinc finger protein 544)
- ZNF518B (zinc finger protein 518B)
- NEUROG1 (neurogenin 1)
- HOXD3 (homeobox D3)
- ZNF280C (zinc finger protein 280C)
- ZNF880 (zinc finger protein 880)
- ZNF569 (zinc finger protein 569)
- HINFP (histone H4 transcription factor)
- ZNF43 (zinc finger protein 43)
- ZNF12 (zinc finger protein 12)
- CARF (calcium responsive transcription factor)
- ZNF286A (zinc finger protein 286A)
- ZNF485 (zinc finger protein 485)
- ZNF214 (zinc finger protein 214)
